# GO2000679 positive regulation of transcription regulatory region dna binding

Organism: Homo sapiens
Source: miEAA, miRWalk GO mature

microRNAs (28):
hsa-let-7a-5p hsa-let-7b hsa-let-7b-5p hsa-let-7c hsa-let-7c-5p hsa-let-7d-5p hsa-let-7e hsa-let-7e-5p hsa-let-7f-5p hsa-let-7g hsa-let-7g-5p hsa-miR-1-3p hsa-miR-125b-5p hsa-miR-132-3p hsa-miR-146a-5p hsa-miR-146b-5p hsa-miR-185-5p hsa-miR-204-5p hsa-miR-214-3p hsa-miR-26a-5p hsa-miR-30a-5p hsa-miR-34a-5p hsa-miR-34b-3p hsa-miR-34c-5p hsa-miR-370-3p
hsa-miR-760 hsa-miR-92a-3p hsa-miR-98-5p
